Set: PMC6208860-12035 2018 1036 MOESM1 ESM.docx-1-UP-regulated AD-genes 3
Species: Homo sapiens
Database: Enrichr library Rummagene signatures
Study: PMC6208860
Set type: gene sets mined from supplementary tables of open-access papers
Resource: https://rummagene.com/

Labelled up (83):
IL17RB, HAP1, HPR, HMOX1, HLX, KRT19, LAMA2, KIF1C, KLKB1, LAMA5, ILK, HYAL2, HDAC7, HP, KCNJ10, IRF7, IRF1, ITPR3, HSF1, HEXD, IRF2BPL, H1-2, GSDMD, JDP2, LDLR,
KCNJ16, KLHL21, LHFPL2, LDLRAD3, LAPTM5, HDAC4, ID3, LEMD2, GPSM3, HOMER3, GRAMD2B, IL3RA, KDM6A, IL17RA, KAT6A, HIGD1B, IRF3, IL4R, KLHL17, ICAM2, HSD11B2, IST1, KDM5C, KLF2, ITGA5,
IFRD2, HNRNPUL1, HSD17B13, HYAL1, IGF2BP2, LAMB2, HSPB2, ITGB5, LCAT, INPP5D, ITPR2, H2BC5, IER3, HAVCR2, LAT2, KLF6, HSD17B7, IRAK1, LAMC1, GTF3C5, HYI, INPPL1, KRT18, HSD3B7, LEAP2,
HP1BP3, ISG20, GRN, HDGF, ISYNA1, HVCN1, ARHGAP45, LIFR
